Set: SKMM2
Species: Homo sapiens
Database: Harmonizome dataset CCLE Cell Line Gene CNV Profiles
Set type: cell line
Association: gene-cell line associations by copy number variation of gene across cell lines
Measurement: copy number variation by microarray

High copy number (543):
LOC100505474 CPZ BOD1L2 ONECUT2 TXNL1 ST8SIA3 LINC-ROR WDR7 MC4R CDH20 RNF152 ZCCHC2 TNFRSF11A RELCH PIGN SNORA37 CCDC68 MBD2 C18orf54 STARD6 POLI RAB27B DYNAP MIR4529 TCF4
LOC100505549 FECH NARS1 MALT1 ZNF532 OACYLP ALPK2 MIR3591 MIR122 SERPINB5 SERPINB13 SERPINB12 SERPINB4 VPS4B KDSR PHLPP1 SERPINB3 SERPINB11 BCL2 MIR924HG LMAN1 CPLX4 RAX GRP SEC11C
CCBE1 PMAIP1 SYT4 ATP8B1 NEDD4L LOC440704 HS3ST4 LINC01630 OTUB1 MEX3C ARK2N HAUS1 MIR4319 ATP5F1A ARK2C ELOA3DP ELOA3BP ELOA3P ELOA2 KATNAL2 PIAS2 SETBP1 HDHD2 IER3IP1 LOXHD1
CPNE3 E2F5 RBIS DCC ZBTB7C SNORD58B RPL17 SNORD58C SNORD58A MIR1539 CFAP53 CXXC1 MBD1 RPL17-C18orf32 C18orf32 ACAA2 SCARNA17 MIR4320 MYO5B SKA1 MAPK4 LIPG MIR4743 MRO SMAD2
ME2 ELAC1 MIR4744 SMAD7 DYM CTIF CNGB3 GEM CDH17 CA13 PSKH2 PI15 CRISPLD1 TRIQK CA3 CA2 RMDN1 WWP1 HNF4G LINC02906 TERF1 SBSPON CIBAR1 RBM12B RBM12B-AS1
TMEM67 CIBAR1-DT MIR378D2 PDP1 LYNX1 LY6D IL7 ZC2HC1A PKIA PEX2 ZFHX4-AS1 ZFHX4 UBE2W HEY1 LY96 ELOC TMEM70 STAU2-AS1 RPL7 RDH10 FSBP RAD54B CA1 ST8SIA5 LOC100130301
MC5R CIDEA FLJ46284 SLC14A1 JPH1 GDAP1 FLJ39080 MIR5681A MIR5681B MIR2052 ATP6V0D2 SLC7A13 SLC14A2 LOC100500773 GDF6 DCAF4L2 STMN2 STAU2 SNX16 SLC10A5 IMPA1 ZFAND1 CHMP4C LOC100288748 PLEKHF2
MIR548AO CNBD1 MIR5190 LDLRAD4-AS1 ANKRD20A5P MIR4526 MIMS1 RNMT CEP76 PSTPIP2 CEP192 PSMG2 PTPN2 SEH1L EPG5 SIGLEC15 AFG3L2 PRELID3A TUBB6 C18orf61 MMP16 TSPYL5 MPPE1 CHMP1B IMPA2
GNAL RIPK2 MTDH TXNDC2 RAB31 PPP4R1 LINC01298 TWSG1 RALBP1 INTS8 MRPS28 NDUFAF6 TP53INP1 CCNE2 FABP5 PMP2 FABP12 FABP9 FABP4 MIR5708 MIR3150B MIR3150A LOC644669 NDUFV2 ANKRD12
ESRP1 NAPG APCDD1 SPIRE1 MC2R RAB12 MTCL1 CXADRP3 POTEC VAPA OSGIN2 PAG1 MTERF3 CPQ MIR3156-2 ZNF519 MIR875 MIR599 COX6C RGS22 SNORA72 RPL30 RIDA ERICH5 LAPTM4B
RNF19A PTDSS1 CFAP418 RUNX1T1 TPD52 CTNNA3 ZBTB10 PIEZO2 REXO1L1P POLR2K FBXO43 LDLRAD4 CALB1 TMEM64 DECR1 LINC00534 ANKRD46 MIR4471 KCNS2 NBN POP1 MATN2 LOC100192426 DPY19L4 OTUD6B
MIR4661 SLC26A7 NECAB1 SPAG1 SNX31 PIP4P2 C8orf88 OSR2 STK3 MTFR1 MIR548D1 MIR548AA1 ARMC1 ZNF704 BHLHE22 LOC401463 LINC00251 CRH LINC00967 EMC1 SDC2 LOC100506730 AKR7A3 MRTO4 NIPAL2
PTTG3P SNORD87 SNHG6 ANKRD30B MCMDC2 TCF24 COPS5 PPP1R42 PDE7A MIR124-2 MIR124-2HG CYP7B1 RALYL RRS1 RRS1-DT NRBP2 PUF60 LINC01299 ADHFE1 MIR937 SCRIB PREX2 VPS13B ZMAT4 MIR4664
SACK1H IQANK1 AKR7L DNAJC5B TRIM55 VCPIP1 C8orf44 VXN SGK3 LOC286189 C8orf44-SGK3 MYBL1 EPPK1 LOC100505718 LINC02878 CCDC166 MAPK15 MIR548H4 MIR661 PTPRM KCNB2 CSPP1 MIR5583-1 MIR5583-2 HSF1
SCX BOP1 DGAT1 SCRT1 CATSPERQ EXOSC4 MAF1 SHARPIN WDR97 CYC1 GRINA GPAA1 SPATC1 PARP10 OPLAH ZNF34 ZNF251 PPP1R16A GTF3C1 IL21R-AS1 ARHGAP39 LRRC14 RECQL4 SLC33A2 C8orf82
LRRC24 GPT IL4R TPGS2 ZNF707 FBXL6 SLC52A2 C8orf34 PLEC SLC39A4 VPS28 CPSF1 MIR1234 MIR939 ADCK5 ARFGEF1 TONSL C8orf33 ZNF517 RPL8 COMMD5 ZNF7 ZNF250 IL21R MROH1
HGH1 FLJ21408 FOXH1 ZNF16 KIFC2 MIR876 TMED10P1 ZNF252P-AS1 YTHDF3 ZNF252P KDM8 NSMCE1 GSG1L INO80C VIRMA C18ORF21 MIR873 FHOD3 C9orf72 IFNK SULF1 UQCRB ZNF397 ZSCAN30 ZNF24
ZNF271P ZNF396 ZFTRAF1 MIR3975 CELF4 KIAA1328 SLC7A5P1 QPRT SPN RIT2 SLC39A6 ELP2 DTNA MOCOS MIR187 MIR4318 GALNT1 C16orf82 SMAD4 MAPRE2 C16orf54 LRRC69 ZG16 KIF22 PRRT2
MAZ FIMP1 TLCD3B ALDOA DOC2A HIRIP3 INO80E TAOK2 TMEM219 XPO6 CLN3 IL27 APOBR NUPR1 SGF29 SULT1A2 ASXL3 MOB3B COA4 MRPL48 PLEKHB1 PAAF1 GAREM1 MVP CDIPTOSP
CDIPT PAGR1 SEZ6L2 ASPHD1 RRN3P2 GDPD3 MAPK3 YPEL3 TBX6 PPP4C KCTD13 MIR4517 NFATC2IP SBK1 DNAJB13 SULT1A1 RAB6A MEP1B TUFM MIR4721 WBP11P1 LRRCC1 CD19 RABEP2 SPNS1
LAT UCP2 UCP3 FAM168A RNF138 ATXN2L KATNIP C2CD3 RNF125 KLHL14 TRAPPC8 SLC25A52 TTR DSG2 LOC100652770 B4GALT6 ATP2A1 SH2B1 LOC100289092 RPRD1A DSG1 CCDC178 DSG3 DSG4 CSMD3
OR8B4 REXO2 NXPE4 NXPE1 OR8D4 OR6X1 OR6T1 OR4D5 TMEM225 OR6M1 OR10S1 OR8B3 OR8B2 OR8B8 MIR100 MIRLET7A2 RBM7 OR8D2

Low copy number (956):
ACO1, LOC100287036, MIR1206, MIR1207, NKAIN2, ZFP92, KREMEN1, CYB5D2, UBE2G1, ANKFY1, SOBP, MTUS2, NOL4L, KLHL7, ZZEF1, ANKRD11, CCDC175, JKAMP, MIR4756, MIR1204, MIR1205, TM2D1, MIR4711, CYP2J2, MIR4426,
TMEM61, DISC1, TSNAX-DISC1, PLPP3, PRKAA2, TACSTD2, RPE65, DEPDC1, MIR1262, FAM151A, LOC100507634, MIR4422, ALG6, FOXD3, DLEU2L, USP1, SDCCAG8, L1TD1, ITGB3BP, BSND, KNCN, MKNK1-AS1, ORC1, CC2D1B, PRPF38A,
BTF3L4, KTI12, TUT4, ZFYVE9, GPX7, ECHDC2, SHISAL2A, COA7, ZYG11A, C8B, MYSM1, GPATCH1, RHPN2, FAAP24, TXNDC12, RAB3B, MIR761, MTSS1, MUTYH, HPDL, TOE1, LINC01144, AKR1A1, MMACHC, PRDX1,
CCDC163, NSUN4, FAAH, RPS15AP10, NASP, CCDC17, UQCRH, TMEM69, TSPAN1, GPBP1L1, LRRC41, POMGNT1, LURAP1, KLHL27, ATPAF1, EFCAB14-AS1, MOB3C, MKNK1, TEX38, CYP4Z2P, CYP4B1, CYP4A11, PDZK1IP1, CYP4Z1, TTC4,
TAL1, FOXD2-AS1, FOXE3, FOXD2, CMPK1, MIR4794, JUN, CDKN2C, MAGOH, CPT2, CZIB, FAF1, DMBX1, ATG4C, ANGPTL3, HOOK1, C1orf87, SKINT1L, ICE2, EFCAB7, FAHD2B, GPATCH2L, MIR101-1, MIR3671, SERBP1,
IL12RB2, GADD45A, DIRAS3, MIR3117, INSL5, IL23R, DMRTB1, SLC25A3P1, DIO1, YIPF1, IFT25, MRPL37, MIR4781, CYB5R5, TMEM59, LDLRAD1, TCEANC2, LRRC42, DYNLT5, PGM1, CTDSPL2, FYB2, RNF11, RAD54L, EFCAB14,
LINC00853, CYP4A22, MROH7, MROH7-TTC4, JUN-DT, LOC100507564, USP24, C8A, TUSC3, LINC00598, TGFB3, TMEM14EP, GLCCI1, GNG12, DNAI4, C1orf141, PODN, ZYG11B, NDC1, SLC35D1, OMA1, DOCK7, TTC39A, OSBPL9, CIPC,
IRF2BPL, ERG28, FLVCR2, SLIRP-OT1, SLIRP, ALKBH1, SPTLC2, SNW1, TANC1, NOXRED1, MIR1260A, NGB, LRP8, TTC22, LINC00466, IFT43, MIR5095, AK4, MIER1, SGIP1, LRRC37A4P, CDCP2, NRDC, MAST2, DMRTA2,
LRRC74A, VASH1, VIPAS39, AHSA1, GSTZ1, POMT2, TMED8, SAMD15, RTN1, FBXW4P1, UBE2U, SLC5A9, G2E3, PARS2, ZSWIM5, ARHGAP5-AS1, GRM8, HSD52, EPS15, ZDHHC22, SSBP3, ISM2, TESK2, ANGEL1, ESRRB,
RAVER2, MIR624, LOC100506071, STRN3, PCSK9, CES5AP1, ZDHHC8BP, GUCD1, SNRPD3, APOBEC3A, SCP2, TBL1XR1, PLPPR4, MMP11, VPREB3, C22orf15, ZNF70, CHCHD10, DRICH1, NFIA, CYP4X1, SCFD1, CACHD1, COCH, EGLN3,
MBIP, SLC2A11, MIF, MIF-AS1, FAAHP1, ROR1, DERL3, RSPH14, GNAZ, POM121L9P, ADORA2A, POM121L10P, BCRP3, GGT1, LRRC75B, TOP1P2, PIWIL3, STIL, LHFPL7, CRYBB3, CLEC18C, CEP89, RFPL1S, RFPL1, SF3A1,
OSM, CASTOR1, TBC1D10A, LIF, IGLL1, RGL4, C1orf185, PIK3R3, SNORD125, MIR3653, AP1B1, PLPPR5, NQO1, NOB1, MIR1538, UQCR10, ASCC2, MBNL1, NKX2-1, NKX2-8, SFTA3, MTMR3, LOC100128531, SUSD2, GGT5,
SNX7, DDX19B, SGSM1, ZMAT5, ARHGAP5, HORMAD2, PVT1, ARNT2, SEC23A, GEMIN2, GUSBP11, PNN, NIPSNAP1, NEFH, VPS4A, NIP7, TMED6, PDF, COG8, TERF2, RHBDD3, NFAT5, CABP7, SLC25A21-AS1, PAX9,
ELAVL4, NRN1L, EDC4, EXOSC6, SMG1P7, UPB1, LOC100506083, DDX19A, FCSK, ST3GAL2, SLC12A4, DPEP3, CTRL, LCAT, PSMB10, SNORD111, COG4, SNORD111B, SF3B3, PEX26, TUBA8, NOL3, MATCAP1, HSF4, EXOC3L1,
FBXL8, ELMO3, E2F4, TMEM208, MIR328, FBXL9P, SLC9A5, FHOD1, PLEKHG4, TPPP3, DHCR24, MN1, TRAPPC6B, ENKD1, C16orf86, THAP11, NUTF2, KCTD19, LRRC36, DYNC1LI2, TERB1, NAE1, CA7, CIAO2B, CES4A,
CDH16, RRAD, PDP2, MIA2, LOC100288846, MIR140, THOC5, GAS2L1, RASL10A, DNAJC6, EWSR1, EMID1, SSTR1, CLEC14A, CYB5B, SRRD, HPS4, TFIP11, ASPHD2, UBE2Q2P2, NFATC3, ESRP2, SDR42E1, HSD11B2, AGRP,
ZDHHC1, SPATA6, AARS1, SPINK4, SLC38A7, BAG1, NFX1, AQP7, PSKH1, CHMP5, DPEP2, PLA2G15, MIR1972-1, MIR1972-2, TMEM63C, B3GNT9, TRADD, MIR4503, GOT2, SEL1L, ACD, PARD6A, GFOD2, LINC00920, CDH5,
CENPT, RIPOR1, BEAN1, BEND5, CES3, MIR3199-1, MIR3199-2, PITPNB, PHAF1, CBFB, DNAJA1, TTC28-AS1, IL34, KIAA1671, CHTF8, HAS3, SMU1, DYNLRB2, SGPP1, WDR89, SNTB2, PATJ, CRYBB2, CRYBA4, MIR548J,
CRYBB1, HSD17B2, XBP1, CCDC117, TRABD2B, ATP6V0D1, RAB36, C22orf31, SNORA50A, SNORA46, MIR5586, SLC7A6, DDX28, CIMAP2, SETD6, NDRG4, GINS3, ZNRF3-AS1, MIR648, FLJ41941, AQP3, LOC100129617, TK2, MIR138-2, CARMIL2,
CMTM2, CMTM3, TSNAXIP1, RANBP10, CMTM1, CMTM4, CKLF, CKLF-CMTM1, SUGT1P1, ANKRD18B, TSSK2, ESS2, CLEC18A, ARL2BP, CCL22, FBXO33, MTSS2, MAF, UTP4, B4GALT1, ANXA2P2, PRSS3, PTENP1, FOXG1, LINC01551,
FOXC2, MTHFSD, FLJ30679, CECR2, ATP6V1E1, PSME3IP1, RSPRY1, HSCB, KANK1, FOXA1, PRSS54, SLC7A6OS, SMPD3, DUS2, MIR3198-1, POLR2C, DOK4, COQ9, CCDC102A, ADGRG5, ADGRG1, CCL17, CIAPIN1, LOC100129620, DIO2,
TEX21P, CECR3, CHEK2, MT3, MT4, BBS2, MT1L, MT1DP, MT1A, MT2A, MT1E, MT1M, MT1JP, MT1B, MT1F, MT1G, MT1X, MT1H, MT1IP, SLC12A3, HERPUD1, FLRT2, CTCF, DGCR11, GSC2,
PRKD1, KANK4, NOL6, CES2, FGGY, PPP2R5E, HDHD5-AS1, TMEM121B, TANGO6, KATNB1, MIR4307, GSTM2, FOXL1, LOC146513, FOXF1, MIR4720, CPNE2, USB1, ZNF319, MMP15, CFAP263, CFAP20, CSNK2A2, SNORD121A, ADGRG3,
VAC14-AS1, MICAL3, BID, APOOP5, CX3CL1, GPX2, CHURC1, RAB15, FNTB, MIR4706, CHURC1-FNTB, LOC100506321, ZBTB25, AKAP5, ADCK1, ZBTB1, HSPA2, PPP1R36, MTHFD1, LINC00917, AMFR, NUDT21, OGFOD1, ZFP1, MIR3935,
GNAO1-AS1, SPECC1L, ZNRF1, GNAO1, LOC283856, MLKL, LDHD, CENPN, CMC2, DGCR5, ZFP90, ADA2, WWP2, APTX, PDXDC2P-NPIPB14P, IL17RA, ANKRD36B, CECR7, RHOJ, DRC7, MARVELD3, ZNF821, IST1, ATXN1L, SNORA70D,
PHLPP2, SNORD71, TAT, IGLL3P, MAX, GRK3, NLRC5, HSBP1, MIAT, PSMD7, CAPNS2, CDH11, CNOT1, SLC1A7, MIR4708, FUT8-AS1, DNAJA2, STON2, SNORA79, ATMIN, GABARAPL2, GPHB5, NUP93, CHST5, RFWD3,
CETP, GCSH, FA2H, LOC100506172, ZNF19, ZNF23, CHST4, MIR4719, KLHL36, HCCAT5, HDHD5, GAN, AP1G1, FENDRR, TPST2, NETO2, SEZ6L, N4BP1, HTT-AS, LOC100507577, SIAH1, ABCC11, UBE2R2, SLC6A2, LPCAT2,
CMTR2, PRMT7, MLYCD, BCL2L13, HSDL1, DNAAF1, ZNRF3, VAC14, CLMB, MIR1910, WFDC1, CCDC196, PLEKHG3, GTF2A1, MIPOL1, CTSG, GZMH, GZMB, HDIP1, CMA1, TERF2IP, KARS1, CBLN3, ADAT1, VPS35,
MYLK3, ORC6, BCO1, CDH3, TTLL5, DGCR2, C16orf46, LINC00645, GRPEL1, FLJ36777, LOC100129931, CFAP184, TADA2B, GLG1, BLOC1S4, LOC93622, MRFAP1L1, S100P, MRFAP1, KIAA0232, NFATC4, RIPK3, MIR4454, MON1B, CIBAR2,
ZDHHC7, MIR3182, MIR5093, GRK4, ESR2, SPMIP8, CDH8, USP18, SPTB, MPHOSPH6, CNGB1, TMEM215, ADAM6, CABIN1, JAKMIP1, GARIN2, GINS2, WFS1, MIR378D1, ADORA2A-AS1, EMC8, TMEM170A, GPT2, SYNE2, TSHR,
SDR39U1, KHNYN, LINC00639, WDR59, NOVA1, CDH1, CTRB2, CTRB1, PPM1F, LRFN5, TOP3B, PLLP, MEAK7, COTL1, MAN2B2, TAF1L, NYNRIN, LTB4R, CIDEB, ADCY4, LTB4R2, LOC400548, C16orf78, CBLN1, LINC01148,
LOC727710, LINC00311, NUDT7, MIR4798, RAPGEF6, DHODH, KCNG4, IRX6, CRYBB2P1, LINC00922, LEPROT, LONP2, EMC9, DCAF11, FITM1, PSME2, PSME1, PCK2, CDC42SE2, UBAP2, PALS1, LOC285484, MBTPS1, MIR548W, PHKB,
ANKRD26P1, CLEC3A, NOP9, TBC1D14, TMEM231, SYCE1L, MIR4274, CRISPLD2, KIAA0513, ABCC12, CES1P2, YPEL1, OSGIN1, PMFBP1, PKD1L3, ADRA2C, AKAP6, LEPR, MSANTD1, RNF31, IPO4, TSSK4, GMPR2, MDP1, CHMP4A,
IRF9, REC8, NEDD8, TINF2, NEDD8-MDP1, TM9SF1, CES5A, MMP2, CRMP1, MIR301B, MIR130B, CFDP1, ADAMTS18, SHCBP1, RABGGTA, TGM1, DHRS1, ITFG1, FMN2, HDDC2, HEY2, C6orf58, LOC643623, RNF146, MTCL3,
KIAA0408, DGCR6, OTOP1, TMEM128, LYAR, ZBTB49, HTT, MYO18B, SLC25A1, GSE1, RSPO3, STX7, AFAP1-AS1, TAAR3P, TAAR5, RPS12, SNORA33, SNORD101, SNORD100, SLC18B1, LINC00326, TAAR8, TAAR6, WLS, NECAB2,
USP10, CNTNAP4, MSX1, IRX3, CRNDE, IRX5, TXNL4B, RNF217-AS1, HINT3, TRMT11, LINC01587, VAT1L, DIO2-AS1, ECHDC1, FAM86EP, NMBR, CENPW, LINC01312, TCF21, VNN2, VNN3P, SDF2L1, COX4I1, TAAR2, TAAR1,
TAAR9, TZMP1, TOPORS, NDUFB6, KIFC3, CYTL1, NF2, MTFR2, BCLAF1, LOC643802, MIR4465, NSG1, STX18, CYLD, MIR3662, HLA-DQA1, TMEM244, VNN1, RNF217, AKTIP, MIR3668, ARHGAP18, CALB2, VTA1, PEX3,
ADAT2, FUCA2, HYMAI, SF3B5, FUT8, RPGRIP1L, GNG12-AS1, PLCG2, CITED2, NOD2, SALL1, SNX20, NHSL1-AS1, SMLR1, CCDC28A, LINC01010, ALDH8A1, LINC01277, HMGA1P7, SLC2A12, CLTCL1, LINC01013, BCAR1, YDJC, LOC100132735,
MTRES1, PSAPL1, ATG5, SLC35D3, IL22RA2, ADGRG6
